global genome nucleotide-excision repair
Schizosaccharomyces pombe, Gene Ontology annotations

The nucleotide-excision repair process in which DNA lesions are removed from nontranscribed strands and from transcriptionally silent regions over the entire genome.

Identifier: GO:0070911
Synonyms: GG-NER; GGR; global genome NER; global genomic nucleotide-excision repair; global genomic repair
Parent terms: is a nucleotide-excision repair
Aspect: biological process
Evidence codes: IMP mutant phenotype

Genes annotated directly (1):
- atl1 (alkyltransferase-like protein Atl1): involved in, IMP PMID:22658721
